Gene set: HP_BILATERAL_CRYPTORCHIDISM
Species: Homo sapiens
Database: MSigDB 2026.2.Hs, Human Phenotype Ontology
Description: Bilateral cryptorchidism. Absence of both testes from the scrotum owing to failure of the testis or testes to descend through the inguinal canal to the scrotum. [https://orcid.org/0000-0002-0736-9199]
Exact source: HP:0008689

Members (62):
TMEM216, RPL10, FARS2, MASP1, KDM2B, KLHL15, WDR37, NFIX, CPLANE1, IFT172, ERCC6, AMHR2, CDH11, ASH1L, CREBBP, SMARCAL1, LSS, TM2D3, ATP6V1A, EP300, COLEC10, HYAL2, SRY, TOPORS, RYR1,
TOP2B, TMEM231, POLR1A, MEGF8, MCM5, GTF2H5, IGBP1, RIPK4, OFD1, ALX4, MRAP, ATP6V1E1, ZBTB20, FAM149B1, KCNK3, AR, TWIST1, C2CD3, KIAA0753, TCTN3, PAICS, AMH, FGD1, KAT6A, CYP17A1,
DNAJC19, COLEC11, VPS50, DHRS3, POLE, FDFT1, ZRSR2, ODC1, NONO, KIF7, NOTCH3, PDE6D
